Cytotoxic CD8+ T cell, Kidney
Homo sapiens, CellMarker 2.0

Cell Ontology: CL:0000794
Papers: Immune Cell Infiltrate in Chronic-Active Antibody-Mediated Rejection. Frontiers in immunology 2020 (PMID 32117198)
Tissue: Kidney
Condition: normal

Marker genes (2):
- B3GAT1 (beta-1,3-glucuronyltransferase 1): reported as CD57; experiment (PMID 32117198)
- granzyme B: experiment (PMID 32117198)
